Organism: Rattus norvegicus
Source: Gene Ontology annotations
Aspect: biological process
Evidence codes: ISO sequence orthology

Genes annotated directly (1):
- Atp8a2 (ATPase phospholipid transporting 8A2): acts upstream of or within, ISO

Further genes annotated to more specific terms (5):
Adrb2, Ddit3, Gaa, Selenon, Tnnc1

GO term: involuntary skeletal muscle contraction
A process in which force is generated within involuntary skeletal muscle tissue, resulting in a change in muscle geometry. Force generation involves a chemo-mechanical energy conversion step that is carried out by the actin/myosin complex activity, which generates force through ATP hydrolysis. Involuntary skeletal muscle is skeletal muscle that is not under conscious control.
Identifier: GO:0003011
Parent terms: is a skeletal muscle contraction
Child terms with annotated genes: diaphragm contraction (5)
